# NR2F1

Organism: Homo sapiens
Source: Harmonizome dataset JASPAR Predicted Human Transcription Factor Targets 2025
Set type: transcription factor
Association: target gene-transcription factor associations predicted using known transcription factor binding site motifs
Measurement: association by computational motif search

nuclear receptor subfamily 2, group F, member 1. The protein encoded by this gene is a nuclear hormone receptor and transcriptional regulator. The encoded protein acts as a homodimer and binds to 5'-AGGTCA-3' repeats. Defects in this gene are a cause of Bosch-Boonstra optic atrophy syndrome (BBOAS). [provided by RefSeq, Apr 2014] (NCBI Entrez Gene Database, 7025)

Genes (2500):
SYCE3, H4C15, CHMP1A, SPATA33, TRPM4, H3C7, GRK2, POTEB3, OPN1MW3, IL25, H2AC11, TSPY10, MYZAP, SLC38A1, ECHS1, MESD, PINX1, DKKL1, PRR20E, MRPL37, NLRP4, PRKCA, SFTPA2, GALP, NCAPG2,
PRKD2, TFPI, PAGE4, POLRMT, CIMAP1A, USP37, H2BC4, TRIM6-TRIM34, ODF1, SYNGAP1, PNKD, NDUFAB1, STRA8, EGFL7, GJB4, SLC39A13-AS1, OGFR, SMIM29, NANOS2, RANBP17, SBNO2, CCL15, REXO2, IL9R, GDNF,
COX17, CYP27B1, GOLGA6L7, CT45A10, CT45A8, SLC23A1, OBSCN, TSPYL2, FBXL15, EEF1AKMT3, EMC10, LINC02762, TMEM123, CCDC88B, DUT-AS1, PON3, STEAP3, IGF2, GNRHR, BDKRB1, SPANXA2, SLC25A2, OR10K2, GNPDA1, TTLL10,
SEC14L3, RBM3, HRNR, PRKG2, TPPP2, IGFN1, SSR4, CEACAM21, SPINK1, DLK1, CALB1, OLFM4, ASS1, TYROBP, ANGPTL8, AWAT1, SMOX, PROC, KCNH8, TBC1D3G, KRTAP2-3, PRICKLE1, BAAT, CHIT1, TMEM259,
GOLGA6L2, KLK13, ZNF547, PROX2, AURKAIP1, GMNN, P2RX4, SBDS, NAT8, ETF1, TRIM26, SPNS1, MED12, DNMT3L, SFT2D3, STK4, TACR1, ARMH1, OR56A5, NRP1, CAPZA2, TBPL2, PYGO2, RIBC2, SMC1B,
CAMK1, ABCC3, OBP2B, HDAC6, KRTAP2-2, KCNMB3, ROMO1, DNAJC5, CABLES1, IGLL1, CLEC4F, NCOA2, SCGB1D1, PLPPR2, RPL34, TCF7L2, COQ8A, SELENOP, S1PR4, TRIM54, SDCBP2, DIRAS1, TINAGL1, SLC30A4, RERG,
ZNF212, RAB43, TAGLN2, TXNL1, OR4C5, EPAS1, TFR2, GOLT1A, NTNG2, SYNGR4, TMEM143, LGALS7B, UNC45B, ZFPM1, WDFY1, SPACA7, ZNF395, MIA3, ZNF296, SLC4A2, KCNJ5, H3C13, LIF, AAMP, P2RY6,
DHRSX, RPL39L, SPINT4, LRRC10, TMEM53, GH1, SIGLEC7, CANT1, ATOH8, CRIPTO3, MRPL36, ATP5ME, PROP1, LGALS3, ATP5PO, FBF1, CA4, KRT7, GKAP1, RPRD1B, USHBP1, ENTPD7, CCR7, MAPK13, PXMP4,
SLC35G5, PGAP1, LIN9, TTLL8, SLK, SNAP25, SIRT7, EPX, FSHR, NCF4, AKR1C1, TPSG1, IL17F, MYSM1, PUF60, PANK2, BCAM, RGL4, RNF138, VMA21, SYS1, TBC1D3I, GJB3, GMPPB, DYNLT4,
NBPF10, ERICH4, DTX3, LDB2, S100A7, DEFB121, MRPL42, WDR24, ATP5MC3, GLT6D1, OR4D6, TSPAN32, ZGPAT, CTNS, SHPK, SND1, GOLGA2, SYT8, ALPP, ACTL6B, SMIM7, GLTPD2, IRF9, CLSTN1, TIMM10,
USF3, MOGAT2, VDAC2, PRSS56, FAM221B, PTPMT1, ZNF574, RNF4, MOCOS, CRELD2, RNF223, DNAAF2, ACTG1, MRPS34, OR11H2, UROC1, SLC29A3, OR1D5, ODF2, ATP5F1B, IRF7, OR8B12, CD320, TCEAL1, ZNF276,
PTPRU, LARGE2, PRSS3, TINAG, DDIAS, TANK, C4B, C4A, HTR1B, MT1B, ITM2C, AGXT, MAGEA2B, OR2AG1, CCL23, OTULIN-DT, STX1A, OR5M11, TMEM82, GAST, MAGEE2, CIPC, MFSD6L, FANCD2, FNDC8,
MGAT4A, KCNK16, DEFA1B, DEFA1, NKPD1, UGT2B17, OR56A4, ATP6V0C, MPP3, OR11H6, TTI1, SLC38A3, CNOT9, S100A9, SMAD4, MATN1, KLC3, GDPD4, TOR4A, SYNGR3, APOC3, RBM18, MAP4, SLC2A13, TBCEL,
LINC02854, MED12L, COL1A2, SEC24C, APCS, FITM2, BFSP2, PRPH2, BTN2A2, LAMA2, HSD17B4, EOLA1, LHFPL5, GOLGA8G, CFAP43, RASSF8, MASP2, ZCCHC17, SNRNP40, MAGEA11, TMEM139, POTEC, MPG, ACSL6, MINDY4,
COMTD1, CYP4F22, TRPV4, SH2D3C, IFIH1, RFLNB, CEACAM5, ROM1, DPEP3, RFC4, DYNLT5, SLPI, LMNB2, OGDHL, NDUFA7, COX7A2L, SLC51B, SYCP2, FMC1-LUC7L2, MAU2, SUGP1, SERPINC1, WNK2, SPATC1, GUCA1ANB-GUCA1A,
NOP14, PEDS1, CKMT2, KLHDC9, TNNI3, MCOLN1, PRKRIP1, AREG, SFXN5, C1QTNF4, ZNF14, NRBP2, GLRB, SCAF1, STRC, FUNDC1, FASTKD1, STK16, RHOD, CRB2, BIRC7, NPY4R2, ENTPD3, SULT4A1, RNF141,
ETFB, LORICRIN, OPN1SW, TMEM89, SULT1A3, INIP, CDH15, SMYD5, CXCR1, KLKB1, EZR, BLOC1S5, GPIHBP1, CSHL1, TNFRSF1B, SLC4A3, KCNK4, SLC38A6, TRMT5, THAP5, PNPLA8, DCAF11, APOA5, GOLGA8R, GOLGA8O,
KLHL34, CCDC141, DUSP12, RBM42, TMEM205, TREH, SYNDIG1, KCTD11, ZNF181, ST3GAL5, HADH, TMEM210, EVC, SLC13A4, PCCB, GALNT15, DLGAP5, TRAF6, RAG1, NATD1, LCE3A, PHF2, TNS4, PRAMEF11, SETMAR,
CSH2, CSH1, GH2, TNFRSF10C, ADM, TIA1, KLK8, LRTM2, ZBED1, CSF2RA, TMEM8B, SNAP23, ZNF106, SAMD10, GGTLC3, TAAR5, RHAG, VSIG8, KPLCE, ARL6IP1, PRAMEF10, SSTR4, VPS13A, TARP, SLC18A2,
SF3B5, RAB41, MFSD2B, CETN3, CALHM1, CT45A7, LRP12, MUSK, LGALS16, RASSF4, OR4F17, MTMR9, IL3RA, B3GLCT, IL23A, AIFM2, UBXN10, CCDC169-SOHLH2, SNRPA, APOA1, RBM14-RBM4, SERPINH1, MSMB, PARVB, LHB,
NDUFB8, GAGE12B, ABCC2, SKAP1, FKBP2, CTNNA1, PRR3, BGN, PHTF1, TMPRSS2, NDRG4, MPZ, PDZRN4, JAGN1, NUDT12, ACADM, IGIP, IL20RB, PPIH, TWF2, IFI27, ELP3, PNLIPRP1, LILRB5, IL10,
DDI2, HADHA, ZFP91, OR1E2, SCGB1A1, ITPA, CYCS, PGAM4, RBAK-RBAKDN, BICDL2, TEX35, PHB2, EMG1, PM20D1, KRT4, OR4F29, OR4F21, OR4F16, SOFU1, CNPY1, UQCC1, CABLES2, SLC39A1, NT5DC1, TBC1D26,
ATG2A, H2AB2, SLC9A8, ZNF232, THPO, GOLGA8K, DENND3, SEC22B, TRAPPC8, PMPCB, P2RX1, SAFB, SCN4A, EPHA4, TPRN, PEMT, CCDC116, RNF123, FAM162A, PLAAT4, HLA-DOA, HOOK3, PRSS16, LTBR, TRUB1,
IFNGR1, ALDH6A1, ZNF607, HSD3B1, SPSB3, COXFA4, TMED7-TICAM2, FUOM, CDHR5, KCNJ14, GZMH, NFYC, PARP14, SNCA, OR51F1, IQCF5, NAA15, BPIFB4, GCGR, TMSB15C, ARMCX5-GPRASP2, GPNMB, KYNU, DIDO1, MTCH2,
SLC27A5, CHRFAM7A, UBC, RPS28, HSPB2, TNS1, OR4S2, FOXM1, TULP3, HSD3B7, CCAR2, NAV1, CMIP, ZNF133, NUTM2B, NUTM2A, CD1E, TRIOBP, APOB, MSANTD1, PIKFYVE, ANKRD33B, PGAP6, WBP2NL, KCNAB2,
ANKRD45, FFAR4, PTGES3L-AARSD1, PTGES3L, RUNDC1, ENPP6, PRSS50, RASSF3, GPR42, NME4, CISD1, CCDC172, SERPINB1, AMIGO1, MFSD12, CFAP74, CAPN11, CCDC185, SSH1, ZPLD1, SDSL, KLHL35, LRRC25, SLC25A23, MS4A10,
GBP1, TAS2R40, PPARD, UPK1A, OR6M1, ZKSCAN2, PNMA6A, EIF4EBP3, FAM156A, PPAN-P2RY11, SLC22A14, NMT1, ACVRL1, ACOXL, GRAMD1A, CCER2, CLIC3, UCN, CCDC120, ZAR1L, GPR179, MYL12A, HRCT1, TYW1B, RETNLB,
DPP8, PPA1, OR8B4, PCDHGA5, BLVRA, DUOX2, ACD, PPP1R12C, DISP3, SLC25A35, TMEM45B, SASS6, FHL2, MIX23, OR11H1, OR11H12, GOLGA3, ABCG5, TCEAL6, LRP5, STH, CPNE1, CYP2C19, LIPF, CA5A,
DRAXIN, COL20A1, CNRIP1, RNF207, MX1, PRAMEF4, SULT1A4, CFAP141, CCDC136, SH2B3, MMAA, FNDC1, OR6K2, COPS4, TRNT1, MGST2, CT47C1, FMNL1, CFAP157, NDST1, ATG9B, CELF1, NDUFS3, OR2A4, SLC7A6,
JAK3, CDC45, APOA2, BBX, IL13RA1, FOXP3, C5AR1, LCAT, PLA2G4E, PRKCSH, CLRN1, NOTCH3, CELF3, ETV3L, MIOS, LIME1, GRIFIN, HIP1R, PITX2, SERP2, SLC38A10, LGALS9C, NOSTRIN, ISLR, TRPM2,
DGCR2, ENTPD1, TIMM29, OR52K2, GFRA2, SCYL3, WDR73, SOCS2, ADGRG5, NEMF, GOLGA6D, GOLGA6B, LCN2, SOX10, REC8, NDUFS6, KIF26A, DUSP29, PRAMEF26, PPARG, XAGE1A, HEATR5B, SIGLEC9, SMLR1, TRIM14,
SLC24A4, ALPL, CEP295NL, PPP1R14D, OPRM1, MAP7D1, NEUROG3, NOTUM, LPXN, TEX36, TTC39A, FA2H, KIRREL2, LONP2, LGALS13, NELL2, OR1S2, PRKAG1, ZNF501, SMAP1, USP17L3, USP17L8, DSG2, MTARC2, SULT1C4,
GPR55, PDCD1, SUCLG1, CLEC18C, VASP, ARHGAP22, BPIFB6, KCTD17, POM121, LEFTY1, TSLIG3A, ADAMTSL3, KRT82, LDHD, NSFL1C, UFD1, C1QTNF9B, LAMA4, TLX2, LIG4, GPX8, NHP2, KDM6A, SLC46A2, RAD51D,
QRICH2, RBKS, ADCY2, PRAMEF6, ZNF816-ZNF321P, ZNF516, ZNF320, PIWIL1, CLRN2, DYNC2LI1, ZNF615, BET1, ZNF708, HIBADH, REM1, MOGAT3, SP2, PRKACG, SMIM12, TMEM68, SLC25A31, DMAP1, PFN1, SPICP3, WBP1L,
BHLHA9, DCLRE1C, RAB13, TRIM49D2, DEFA4, RAB26, JDP2, LPIN3, ARHGAP6, ATAT1, KCNK18, LDLR, MMP1, UNC13B, COLEC12, ZNG1A, BDH1, PSG6, TMEM60, ZDHHC7, NAXD, GOT2, VGF, EEF1B2, ITLN2,
ARHGAP36, HOXB1, GOLGA6A, TEFM, FGF13, ADO, RAB5C, LRRCC1, GPATCH11, RNF2, SEPHS2, TSKU, ODAM, ZBTB12, SUN2, DNAL4, NKG7, NFS1, CPZ, COX6C, FCN2, CD300LG, MUC2, BDH2, GEMIN7,
INPP5J, LRP10, RAI14, SLC22A24, CPNE6, OR5B3, UBE2L3, ZNF160, TECR, ASCC2, FMOD, TDRD3, IPO5, DSN1, LIFR, ACY3, FIBCD1, MMP2, CCR5, MRRF, HPCAL1, MFGE8, SLC6A4, SOAT2, TTF2,
SLC18A1, HSFX1, SPATA1, SPACA5, SLC2A6, IL27, DGCR6L, PXDNL, CDH17, KRTAP9-7, CAVIN3, EPS8L3, ADNP2, PNMA8A, TRAPPC11, RWDD4, BCR, MAGEB2, MT1H, UBA7, GUCA1B, ZNFX1, MOGAT1, GPBP1L1, NIBAN3,
BPIFB2, PAPOLA, TUBAL3, EHHADH, WSB2, DSC3, DOLPP1, GIMAP1-GIMAP5, GNL1, FAM25G, CEP70, HNRNPCL4, NCKAP1L, AQP6, EAF1, ACTBL2, OLFML2A, CDC42EP1, TMEM198, RIMOC1, NQO2, ZNF430, KCNMB4, OR2T34, TCF23,
FAM229B, TUBE1, DDX43, SERPINE2, SAP30BP, RECQL5, SAMD7, TMEM208, ZMYND12, DENND10, OR6T1, LDLRAD2, VPREB1, USP48, LIN52, MYCN, TOM1, ALG12, NANOS1, LGALS14, SYN1, PPCS, MCPH1, ADM5, EPS8L2,
VMAC, OR52B2, IMMP2L, VTA1, PLS3, CCDC154, FUT3, GPR151, TMEM233, SLC23A3, CPNE2, NUDT19, KDM4E, DISC1, GTSE1, CLCN6, CFAP210, TBATA, PACRG, BHLHE40, RLBP1, METTL14, OR8D4, UQCRB, DNAJB5,
MRPS30, NCR3, GLB1L, PAX4, ENTPD6, IDH1, LRGUK, SDF4, MRPL55, EFCAB5, TMEM81, SPDEF, SOCS4, DDX56, SMR3B, KLHL30, OSBPL10, SNRNP35, SYNJ1, CCDC69, PIGF, TM9SF2, ATAD1, TBX5, BGLAP,
NSD1, MRPL16, FAM90A12, BRCA2, RNASEH2A, ARHGAP30, SHPRH, APOA4, FFAR2, PSD4, NDUFA5, CD79A, SRMS, CCDC70, CADM4, TSHB, MLXIPL, CDH26, SMURF1, HSPA12B, CRIPT, SIRPG, GLIPR2, IRX6, SASH3,
CPXM2, FES, DUSP3, B4GALNT2, LAG3, CLCF1, MAP3K13, SEBOX, IFT20, LPP, UGT1A7, ITGAV, UGT1A9, HERPUD2, FYCO1, CEACAM16, CHEK2, LDLRAD1, CCR3, VTI1A, EPHX4, GNL3L, TECRL, OR1A1, CCDC148,
SLC30A2, TGM6, CSF3, ZNF701, CHORDC1, PSORS1C2, C1QTNF8, CSTB, ITGAX, DUOXA2, KLK6, SIGLEC11, HECA, LY6G5B, GABRA6, RASA4, PPP1R35, IFITM1, OR10AD1, MUC17, SLC12A5, BEND2, TRMT13, HSPB7, SLC6A20,
GRK7, HINT3, ZNF805, BCAT1, BUB1B, PIM3, STARD5, PGP, PXMP2, HLA-DRB5, ADCK2, NCOR1, PPP3R2, DPYSL3, OR9I1, OR5W2, SACK1E, OR10G2, OR51S1, HMGB3, SMIM33, SAXO2, EFL1, DNAJB9, PRDM4,
HPX, SPRR1A, HBD, RXYLT1, ERLN, LACRT, KRT77, RDH16, CROCC2, KCNH6, TPGS1, KIF20B, CALML6, MYO7B, EID3, NEFL, MBD4, AACS, DOK3, SEH1L, PHF20L1, ZNF185, ICA1, TAS2R41, SEMA4B,
PRDM2, HDAC11, OR52E6, MAPK6, R3HDML, DCLRE1A, NHLRC2, U2AF1L4, CLDN24, EXOC3L2, LLGL1, POLR1A, MMAB, RPS6, PCDH20, CES3, C1D, LNX1, CSTPP1, RAB3D, USP17L2, LAPTM5, APOE, CEACAM19, UXT,
OR13J1, SLC36A1, NKX2-4, PPP1R16B, OR2D2, PLA2G6, LRCOL1, SKI, ETDC, ARHGEF7, TBC1D21, MAPKAPK3, CDC26, PRODH2, RSPO4, CERS3, LIN28A, G6PC1, SEC14L1, ATP1A3, KTN1, SHISA5, DPH1, LAIR1, RAB17,
AMY2A, CD37, FCMR, TNR, PICALM, INTS4, GATD1, TCTA, NEURL2, STAMBPL1, LPCAT3, TCAP, THOC2, TSSK6, FRMD8, CDK2AP2, LCK, CEMP1, LRRC59, CD8B2, DRC11L, FIGNL1, COX7C, TBC1D7, IGFL1,
PILRB, IFNA2, CCL16, LRRN4, TMEM95, SLC25A22, UCP3, CD274, CCL14, STX18, SACM1L, POLR3E, SAA2, LIMK1, RMND5A, DEFA3, LEPROT, SUCLG2, TACR2, SRPK3, ALPK3, GPR142, LIM2, TAC3, INSL6,
PADI1, CTDNEP1, RFLNA, ECHDC2, SLC5A8, SLC9A7, GGCT, MICALL1, RGPD4, MYH3, TMEM147, TIPE2, SPRTN, LYSMD4, NECAB3, CDA, ADAP2, PNPT1, GIPC3, CCIN, BOK, CYYR1, PAEP, CLDN15, ACTR6,
REC114, PCDHB7, REEP4, TMOD3, CRYBA1, MEST, RPL37, JPH2, OR1E1, RNASEH1, PUM3, OR10W1, GADL1, LCE2A, MUC5B, SPATA45, PCMTD2, DQX1, HBZ, GGT5, ZCWPW2, CD7, CDRT15L2, PSMB8, CITED1,
NOTO, TMPRSS13, ZNF441, NHLRC1, ASPRV1, RAB3GAP2, XTBD1, PRDM7, MRPL47, NDUFB5, HEBP1, GALNT5, PRR23D2, KATNA1, TRIM21, RAPSN, HSPA5, KHNYN, ABI2, NINJ2, SLC6A2, PSENEN, POM121C, PCDHGA3, PAQR5,
SGPP1, SH3D19, SC5D, PYCARD, PCDHA3, HIF1A, SNRPN, DEFB116, ITFG2, IP6K2, HS6ST2, ARRDC3, CLASP1, FGF1, SLC45A2, ODR4, TXNDC8, CFAP73, ZNF816, UTP6, NPPC, TMCO6, L2HGDH, FSCN1, GNL3,
MREG, GUCY2C, CD160, TH, ZNF546, GPR148, ADAT2, NOTCH2NLB, OVOL1, TZMP1, OR5I1, SSH2, TMEM109, CUTA, PEX3, CAMK4, BAZ1B, PLEKHA8, YIPF2, POLR2H, GRAMD2B, ALDH2, SLC16A13, OR6B2, SLC25A13,
SLC25A34, STAP2, BRD8, AOC3, TBX10, PALD1, ALKBH7, ZFAT, TTC36, AQP12B, SHBG, SAMTOR, CTSW, CHRNA6, RIPK3, CLYBL, SPMIP11, AGBL2, TEX13B, IREB2, CLIP3, ADD1, P2RX7, MEIG1, GSTA3,
TAS2R31, UGT1A3, LGR6, PENK, COL7A1, IGFL3, TBC1D3K, BPY2B, BPY2, KRABD4, TTR, TIMCC, MAGEA12, CSAG1, POLR1D, CCDC146, CRHR2, CENPI, GRK4, MKKS, CD68, SERPINA2, PADI2, ANKRD50, TXN2,
DLL1, CRABP2, PSAPL1, RBM7, SBK2, KRTAP7-1, PITPNC1, CIB2, IDH3A, DYNC2I1, VNN1, CYSLTR1, PLA2G15, CHRDL2, SNCAIP, DGAT1, GKN1, MDH1B, FASTKD2, TRIM31, N4BP1, DNAJA4, MRPL11, C1RL, ENAM,
KRTAP19-8, NT5E, ATP6V0B, PCDHA6, IFITM2, TMEM35A, RASL10B, GET4, SERPINB8, GDPGP1, OR52B6, PLEKHO2, AADACL3, TMEM242, MYOG, LRRC28, GCA, CTDSP1, MAGEB5, OR13C5, TSLP, GM2A, VPS72, GTF2F1, PLPP5,
TBC1D28, WDR26, SIRPB2, PEX6, FAM240B, SLC39A5, BMPR1A, KRTAP12-4, CHAMP1, CCDC85A, SH3GLB2, PPY, KRT86, FAM236C, OPN1LW, SYNPR, KRT36, LDOC1, KANTR, ZNF705G, SURF4, WDR72, IRAK1, CMC4, LRRC23,
UCN2, RGS2, TIAL1, LRRC37A3, SEC11C, DOK7, TMEM247, IQGAP1, ZSCAN18, GAS2L1, ZNF572, DNAJC27, S100A4, S100A3, CALHM3, ATF5, TEPSIN, MALL, CD46, ECSCR, SCN1B, OR1I1, COX6A2, DNAJC17, VWA5B2,
JPH3, OR2S2, OR8B3, CPSF4L, MUC13, SELENBP1, GARIN5B, SPANXB1, NIPAL2, CXCL5, NDUFAF8, SH3GL1, IFNL3, STARD4, GOT1L1, DMAC2, HACL2, FABP6, MYL10, NUTM2D, GABRP, CRHBP, ADTRP, CDCA4, CFH,
LTV1, CDCA2, DYDC2, BRAT1, CTAG1A, GOLGA6L10, SPDYE8, SIGLEC1, ZPBP2, NR5A1, MKNK1, MOB3C, POLG2, CREM, CUL2, RTP2, MAGEB6B, FTSJ3, ZNF564, IL12B, DHDH, LY6E, SLC41A3, OR8D2, POM121L12,
MAP1LC3A, FBXL18, SERPINA3, GPATCH2L, CCDC17, SNX6, ZNF335, SHOX, LCN12, MARCHF10, EIF3A, LCT, GNAI3, ZNF66, ECRG4, ELMO1, PIMREG, GLE1, SUMO2, OR8U3, AKR7L, ZNF260, RASAL1, NANOS3, KHDRBS1,
LHFPL3, IRAK4, LAMP1, AGBL1, ID1, ZNRF2, GDF3, CERS6, IFRD1, OPA3, SLC48A1, DDX3X, SLC34A1, COX7B2, SMIM38, APOBR, RXRB, RORA, ICAM5, SULT2B1, NR2C1, MYL11, TGM7, PMS2, AIMP2,
FAM219B, WDR64, CD180, MED7, CHCHD2, LRIF1, SLC9A4, HYAL2, DDX4, STARD6, CHRNB1, MCM10, KIAA2012, ZNF761, PHOSPHO2, KLHL23, CCNB1IP1, ANTXR1, FAHD2B, PRKN, SLC28A1, UBL5, BPIFA2, XKR9, LACTB2,
HSBP1L1, SPEM3, PDGFRB, SULT1A2, MFSD8, HSD17B8, OR4D2, SARAF, TSSC4, USP9Y, KRTAP5-7, ERAP2, BCS1L, MYEOV, PCSK9, IKBKG, UBP1, MYADML2, UAP1, KLHDC8A, TOPAZ1, MTMR1, KCNK13, MTX1, OR52E5,
OAZ2, STON1-GTF2A1L, TBC1D3, TBC1D3B, ZNF716, TLR5, VAMP7, EDC4, SLC2A12, RPUSD3, GOLGA6L26, ACAP1, FBXW9, KCND3, YME1L1, KRT37, PAQR4, TNS2, KCNJ10, MOCS1, STK38, S100A5, OR1N1, ALDH3A2, NOPCHAP1,
PKP4, LMBR1, KRCC1, KLK10, SWI5, KRTAP20-3, RGL3, NPTX1, OR4K3, SEMA3G, MMP12, LPAR6, SLC27A4, KRT24, OTOP2, USH1G, FAM90A22, RPS27A, KIF25, KRTAP16-1, MYBPH, FAM90A23, FAM90A7, FAM90A11, FAM90A24,
GLMP, CEBPZOS, SIGLEC8, ZMAT4, DNAH6, MESP2, FMN1, CPT1B, GOLPH3, AKR7A3, TMPRSS5, EPHA1, PLSCR3, UBE2S, CTRL, GLRX2, CACNA1F, SLC25A26, HNF1A, ZNF491, RNF115, KCNAB3, ZNF512B, PFKFB2, TVP23C-CDRT4,
RTL8A, PAM16, ZFR2, PLCG1, USP39, MIURF, NXN, DCTN2, PBK, DENND1C, CSF1, IFFO1, IL5RA, CSNK2A2, CYP2A7, SIGLEC16, PSMB7, SAR1B, PTPRF, ORMDL3, SPPL2A, GGT6, TESMIN, PDK3, AMY1A,
CYP4X1, KATNB1, DCTN6, PSME1, CAVIN2, SYTL1, VBP1, CCNB3, OR52M1, POMGNT1, HLA-C, MAST4, PITPNM1, STRIT1, ADAMTS20, ASMT, GZMB, FUT6, ACSM2A, MAML1, ZNF648, SACK1A, MUS81, UBE2J1, ULBP2,
CKB, OTUD6B, SLC14A1, WFDC10A, MAT2B, UGT2A2, NEXN, BLTP3B, VWA3A, EPB41, ADIG, ALPK1, SLC46A3, FCHO2, OR52E8, OR5M8, ZNF280D, MYORG, SLC6A1, GALNT3, TSPY8, TSPY4, TSPY9, ARHGEF16, CACYBP,
SLFN11, APLP2, BLCAP, SLC13A1, FABP1, ZNF787, HERC3, BANK1, NLRP6, ETNPPL, MAGEC1, CMTM2, DEFB119, DTD1, PTGDS, UHMK1, AMY1C, MAGEA2, SLC36A3, ZBTB17, BOLA3, ZBTB7B, USP17L7, ZNF148, KATNAL1,
RNF31, CHI3L2, EDN3, CYP2J2, TRAPPC3, SERPINA6, INSR, SLC9A5, SPAG5, EDEM2, CFAP54, ATP13A4, FSIP2, CLUH, RGS21, CRIP2, SDC4, TIGD1, EIF4E2, USP6, YIPF7, PYGM, TMEM217, TMEM217B, SLC7A4,
PRLHR, TEX50, FOSL2, KRT81, ENDOU, WDFY2, GTPBP8, SMCO2, XDH, ACADS, EMC4, IGDCC4, NAT16, PINK1, SPHKAP, FRMPD4, TBX21, INHBE, MBD6, HLA-DMB, MED23, ENPP3, TSPY2, SMCO1, OR8G3,
PLXNB3, ZNF331, XAGE3, HUS1, ABHD13, HRC, GLYATL3, CCDC6, H2BC14, DEFB4A, GJD3, DNMT3B, USP50, SELENOK, NTPCR, SLIT3, F2RL3, STT3B, SLC7A13, PCYT1A, TMEM63B, SLC47A2, KCTD6, TENM3, TSSK2,
IFT172, SPACDR, ASF1A, SLC11A1, FCRL6, MYDGF, SAMD4A, ELF3, ZNF675, UNC5A, SHMT1, NAAA, LNPK, ADGRD2, MRPL13, OR52I2, RXFP1, ZNF24, GOLGA8J, OR10Q1, TATDN1, MYL3, MAGEA9B, MUC12, PCNX4,
DMAC2L, KICS2, VCX3B, ZNF177, OR2AT4, CNOT6, DAO, NUDT22, KIF16B, KCNC4, DNAJC11, CEND1, ACOX1, STRADB, SKAP2, ZNF883, LHX9, GTF2I, AGXT2, FZD9, CENPL, LRRC43, DAPK2, CYP17A1, SULT2A1,
PTCD1, GRXCR2, CDK5, NGF, PIGQ, NHLRC4, TMEM120B, SERPINA7, BAZ2B, ZNF197, LMOD3, PRELID3B, TNK2, TRPM1, GPR119, PCM1, CEP170B, MIOX, TAOK2, TOPBP1, TCF21, PRR30, TAF15, STMN1, OR5AR1,
NR0B2, CPAMD8, CHCHD10, DARS2, GJC2, NDUFA13, SPATA7, SACS, FASTKD5, CDH5, AKAP14, POLK, OR8K5, NSA2, NXNL2, MNMIP1, MAP4K5, COA3, PDE4C, SLC16A6, AVIL, LRCH4, USP3, TMPRSS4, TEX30,
ANKRD44, CDKL4, CEACAM6, SRFBP1, RFPL4B, SLC16A11, ESRRA, COL26A1, ATP8A1, CISH, HSD17B7, WDR45, RBM15, CDC20, KLF1, MTA1, VDAC3, LAYN, GBA3, SEC24A, NCR3LG1, SLC35G3, COX10, OGFOD2, ST6GALNAC4,
FIGNL2, SLAMF8, CPLX4, DTX4, PCYT2, SMIM26, PLA2G4F, BCL2L13, UGT1A10, GAGE2E, ABLIM3, MPHOSPH10, MCEE, TEN1, SCIMP, DDTL, GRK1, CNDP2, CXCL10, ANKDD1B, STAT5B, BMP1, RETN, FKBP14, SLC16A1,
CENATAC, PRSS55, CACNG4, RNF183, TCHH, PFDN6, MRPS16, NDUFB7, TKTL2, VWA7, LMAN2, TARBP2, RPP21, PPARA, VPS53, IL1R2, KRT5, COG6, KBTBD4, WAS, NKX3-2, HCRT, GCM2, ACP7, IFNA21,
RNASE8, CCNDBP1, FBXO10, SUPT3H, HOXC10, FREY1, ZNF575, TSC1, CSGALNACT1, NAGLU, LHCGR, ANKRD9, NLRP2B, SLC22A12, CIMIP1, BATF, GPR4, MTERF4, KLF9, ABCC1, OR5K1, SMIM8, BPIFC, H2BC18, MCHR1,
SPATA17, OTX1, LRRC72, IL17C, CIMAP2, TBP, CSK, ZNF682, ABLIM1, OR6C68, FRMD1, PCDH15, IQCF6, KHDRBS3, HYI, ACOX3, EFNB1, CLCNKB, CLDN2, TMEM52B, PLPPR3, CIRBP, NDUFA6, ZMIZ2, LYPD6B,
OR10J5, TPCN1, DRC10, HOOK2, PRDX5, BIRC3, OR7G1, BTN3A3, SELL, DAZAP1, RAD54B, OXER1, NTMT1, RYR2, SCP2D1, GXYLT1, METTL27, CLEC19A, IP6K1, KIFBP, KCNIP1, GALNT10, CCDC61, TMEM255B, PCDH8,
NSUN6, PUS7L, NUDT2, RTN4, HASPIN, GRIN2D, NEU3, NEUROD6, HRH2, EXOC3L4, NUP205, AGER, SHOX2, ANKRD42-DT, CIMAP3, ESYT3, PTMA, GARS1, COL11A2, AKAP9, OR4C6, APOBEC3G, KEL, FBXO27, HELZ2,
AURKA, CSTF1, GGTLC2, ATPAF1, AGRP, SALL4, GNA14, C1QTNF5, DCST2, DCST1, ZDHHC23, CD3D, FOXC1, NCOA5, TLR1, ACSL1, SDHAF4, CENPH, VPS28, NR1D2, AGAP6, SF3A3, NFKBIZ, ALDH3B1, ARHGAP20,
DNASE1L3, TPR, BSX, VMA22, SOHLH1, FGFR4, TBX6, ACOT1, BPIFA1, UFSP1, HADHB, RBM4B, PERM1, PNMA8C, NRAS, ZNF692, NPM1, OR9A4, MINAR1, KLHL4, TVP23A, MAN2C1, ABCC10, CERS1, NAPSA,
DNAH7, TESK1, ZNF672, H1-8, RUFY1, ZNF473, SLN, PADI4, MAGOHB, ST6GALNAC5, FUBP3, HMGCS2, GALNT12, TUSC2, BCL2L2, ANXA8L1, ELL3, FCN1, OR5B17, DAW1, AP1AR, MS4A12, GNG11, GABRB2, CAV3,
MFSD2A, KIF23, SLC25A20, TM4SF4, WDR4, NDUFV3, AASDHPPT, SDHD, TIMM8B, DPYSL5, IFNA5, LRRC66, PAQR8, EMP3, UBOX5, TMEM79, ZDHHC13, SPCS1, AGGF1, ELP4, OR51E1, ZNF567, SPRR5, OR1N2, OR1B1,
CYSLTR2, ASPA, FAM47E-STBD1, MSH3, AZIN2, PGPEP1, SLC6A7, LRPAP1, ANO9, PTGR1, OR2I1, STAC, TNFRSF4, NT5C3B, PARP3, SPRR2A, OR5T1, OXCT2, TFF3, TLN2, MAGEA9, ADGRV1, CTXN3, NBPF12, TBC1D3E,
MRPS6, PHGDH, ALKBH1, SLIRP, PNPLA6, SLC39A4, PIGS, PTAFR, HPCA, ADAM8, SMCP, CEP95, UGT2A3, CARM1, RWDD2B, TMEM202, GAL3ST3, ATP1A2, ABHD16B, HAS3, POMZP3, FOLR2, ZFYVE19, CMTR2, FBXO6,
PEDS1-UBE2V1, TBKBP1, LSMEM2, CRISP1, SPEM1, TXNDC2, GPN3, ENOPH1, HNRNPDL, ATP6V1C1, VPREB3, NT5C1B-RDH14, IMPG1, C1QTNF2, PRM3, YWHAQ, CARMIL1, PSMD2, EGFL6, NDUFS1, PRMT9, SHD, PDZD2, TMEM175, SLC52A3,
SRL, TEX261, RILPL2, ZMAT5, DNAH9, SLC46A1, LSM12, ZMAT1, FMO4, DDX47, MRPL23, ANAPC11, VCX2, VCX3A, ZDHHC11, ODAD3, GNAI2, SYCE2, PSMB10, WDR77, BLNK, APOL4, IFT70B, SLC22A7, UBAP1L,
IRAG1, ARG2, DDB1, PIN4, CCNE1, MICOS10, IL17RD, UTP23, EPHA5, PCDHGB3, SPHK1, NBPF4, STK24, NR1H3, PGK2, CCDC174, MCTS2, FAM193B, SCYGR10, KISS1R, CASS4, RSL24D1, RNF222, CDKL2, PEG10,
SGCE, GPR15LG, CDCA7, PRRC2C, EBNA1BP2, ACKR4, CTTNBP2, TMEM236, UGT2B10, KRTAP1-5, NHSL3, RDH14, KRT78, TTC23, CR1L, SPAG16, CALB2, NELFA, GJB6, ALOX12B, CHST14, RAB11FIP3, ARID4B, DHH, ELOVL3,
ZNF85, GPER1, GALNT11, GIMAP1, DNAJC25, DNAJC25-GNG10, RTL9, TNNT2, NDUFA2, NOL12, CCDC33, RTL6, RPL38, WFDC13, CPA1, CLEC18A, CENPK, PPWD1, SVEP1, RABEP1, GNG5B, NOL6, CCDC97, DDX18, BIRC6

Link: https://ncbi.nlm.nih.gov/gene/7025
